Set: increased intraocular pressure
Species: Homo sapiens
Database: Harmonizome dataset GWASdb SNP-Phenotype Associations
Link: http://jjwanglab.org/gwasdb/gwasdb2/gwasdb2/go_trait/HP:0007906
Set type: phenotype
Association: gene-phenotype associations by manual GWAS curation
Measurement: genetic association by data aggregation from genome-wide association and other genetic association studies

Genes (16):
GAS7, TMCO1, FAT3, PKHD1, SLC30A8, PDE7B, LRRC4C, CSF1R, BMPR1A, RBFOX1, FOXP1, LOC100147773, SATB1, AFAP1, CRMP1, ATP8B5P
